Organism: Homo sapiens
Source: Enrichr library Rare Diseases GeneRIF ARCHS4 Predictions
Set type: genes associated with a disease
Resource: https://www.ncbi.nlm.nih.gov/gene/about-generif

Genes (200):
SLC16A10, ACSM2B, LEP, TSKU, HNF4A, RETSAT, CERS2, PLIN4, PLIN1, C6orf141, MTCYBP16, MRPS10P1, KLB, MCCC2, MARVELD3, STAP2, SLC35E3, SERPINF1, PCK2, CYB5A, CHDH, ARHGAP8, GLYAT, ASAH2B, SLC7A2,
C15orf40, AOC3, PATJ, C1orf115, TOR1AIP2, ENPP7P5, MANSC1, SPRYD4, TMEM37, ARSD, STARD10, ACOT11, ABCC6, DMGDH, LIPE, EBPL, QPRT, GRHL2, MZT1, AACS, MPV17L, MTARC1, BTNL9, AP1M2, RP11-112N19.1,
BOK, ZNF716, KIAA1671, GART, TCEANC2, CTD-2312P21.1, CYB5R5, G6PC1, MAP3K15, WTIP, MOCOS, PAWR, DGAT2, ERBB3, SLC39A14, MTCO1P18, AMBP, SEMA3G, CGN, DFFA, CD300LG, EMP2, FUT2, MAOA, A1CF,
ECHS1, ADH1B, MLYCD, EPHX2, DCAF10, ENTPD5, RASEF, PLEKHG6, SLC9A7, EPB41L4B, ZNF282, CIDEC, PIPOX, ARHGEF16, CYP8B1, COL28A1, GHR, SOX13, C4BPB, COBLL1, RAB17, ACSM2A, ERVMER34-1, HOOK2, HSD17B13,
TKFC, GPD1, DSG2, PCK1, CPN1, GYG2, MLXIPL, HSD17B2, ZNF969P, LRP5, ACACB, PSAT1P3, MYO5C, SLC25A16, TMEM213, MGST1, OPA3, TTC39A, ADIPOQ, CCDC24, SPIRE2, MICU2, IQANK1, RBP4, CSPG4P12,
AC010150.1, CDH1, ECHDC3, ISM2, ACSF2, PTPN3, SLC27A5, SERPINA5, BHMT2, PTPRF, FABP4, SERPINA10, RP3-340B19.2, TLCD5, FGFR4, ESRP2, ACSM5, GSTO2, ZNF383, CKBP1, ACSS3, ECHDC2, PRMT6, TRARG1, HACD2,
POR, POLN, ACOX1, DNAJC22, HPN, SIK2, CENPL, SHMT1, CMBL, PEX26, DHTKD1, SLC9A2, CYP3A5, TDRD5, AQP7, PIWIL2, PTGR1, CNOT10, PMCHL1, AGPAT2, MLNR, MYORG, KRT18, FZD4, SERPINA4,
PCOLCE2, SAA1, TUBD1, CIDEA, AIFM2, PC, DUXAP9, KLF2P4, NR5A2, SYPL1, ACY1, GPAM, TMEM236, ZKSCAN3, ALDH4A1, ALDH3A2, NIPAL1, ZSCAN22, AGMAT, BDH1, NDUFAF7, C14orf180, BCAS4, RAB25, FMO5

Gene list: Holocarboxylase synthetase deficiency
